Organism: Homo sapiens
Source: ChEA3, Enrichr query co-occurrence library
Content: the 300 genes that most often appear with the factor in gene lists submitted for enrichment analysis

Co-occurring genes (298):
ZNF91, NCOA3, ZNF43, ZNF675, EGR1, LCOR, ZNF493, ZNF92, ZNF107, ZNF680, ZNF708, ZNF138, ZNF273, ZNF681, LRIG1, CHD9, ZNF117, PXDN, ZNF85, ZNF430, CTDSP2, DDIT4, ZNF253, GNPDA1, COLEC11,
AURKB, ZNF429, ZNF100, ZNF431, SERPINB8, PIK3R1, EFNA2, ZNF678, PRKCSH, PDPK1, ZNF141, ZMYM2, ZNF292, ZNF83, TCF7L2, PDE4D, KLHL24, TRPS1, ARHGAP42, PDE4DIP, QKI, HOOK1, ARRDC3, POLR1G, KLF12,
FEM1C, ZNF608, ANKRD12, DENND1B, ZNF626, PHF3, SOX4, ZNF518A, SGK3, TP53INP1, FNBP1L, HOOK2, ZNF93, MELTF, SNX16, SSBP2, ZNF160, ZNF302, CYP1B1, CREBRF, CHD6, CDK6, BRWD1, ZEB1, ZNF195,
PBX1, BHLHE40, ZNF260, ADD3, ZNF737, NAV2, PTP4A3, DST, BIRC3, HHAT, CEMIP2, NFIB, WSB1, OXR1, ARHGAP12, ATOSA, ZNF644, REV3L, PKN1, PHIP, PCMTD1, VCAN, PCDHB16, MBTD1, PTBP2,
RORA, CELSR1, JMJD1C, TNPO1, NREP, TET1, SLC4A7, NRIP1, RESF1, SLC39A10, DMTF1, ATRX, LPP, ZNF480, ZNF611, PIGU, TXNIP, CCNG2, IGF1R, SGK1, ARID5B, ZNF682, DAAM1, ZNF33B, LIFR,
BMPR2, BAZ2B, INSL6, TIA1, ZFHX3, ATM, FER, RB1CC1, CYBRD1, NBEA, MLF2, TCF12, ID4, ZNF506, TBL1XR1, FGFR1, DLEC1, ABLIM1, BCL2, ALCAM, ZNF721, DDR2, NKTR, FZD9, FN1,
LUC7L3, MYLIP, ZNF714, MDM4, PNISR, JUN, BBX, ZNF350, ATF3, NFIA, FOS, SLC38A2, CXCR4, HNRNPU, CADPS2, FOXN3, ARID4A, SREK1, SP100, RGS2, TRIM2, MBNL2, ARID2, HDAC9, SMIM29,
KPNA5, VPS13B, ASPH, N4BP2L2, PPP1R9A, CPEB4, IL6ST, MALAT1, DMXL1, ID3, FAR2, MKI67, ZBTB38, EDIL3, ARID4B, ZNF507, MAP1B, FAM135A, VPS13C, BPTF, HIF1A, LRATD2, HMGCS1, NEK7, PLAG1,
MEF2A, TSC22D1, ZNF738, ZKSCAN1, ASPM, PRNP, ID1, ZBTB10, SLC2A3, CHD1, MEIS2, TIPARP, CHD7, AKAP9, INSIG1, RBAK, NR2F2, MBNL1, CPEB2, FAT1, MEIS1, PELI2, ZBTB20, SENP7, ZNF451,
NR3C1, BTG2, EFNB2, CLK4, RETREG1, APC, ZNF33A, DUSP10, MAFB, PKN2, ARAP2, C1GALT1, KLF6, TRIB1, MORC3, ZNF280D, ZNF84, N4BP2, ATP9A, MBD1, ANK3, ANKRD36, DICER1, RICTOR, MYC,
ATP2B4, NF1, RHOBTB3, PRP4K, SRCAP, FGD4, NEDD4L, ZNF14, CCNT2, PFKFB3, ZC3H6, PLCB4, CREBZF, B3GNT2, SP4, ZNF217, ZNF486, TET2, CHD2, BCLAF1, PMAIP1, ZNF468, RABGAP1L, IVNS1ABP, MACF1,
PIK3R3, KMT2E, ADM, MYO1D, SMAD5, GATD3, SVIL, MATR3, GDF15, PTPN4, MGAT4A, MTF2, HOOK3, DDX60, EGFR, ZNF12, ITM2C, FAM117B, KDM5B, UBR3, THBS1, SLC7A11, FOXP1

Transcription factor: ZNF254 (zinc finger protein 254)
